GO term: sn-glycerol 3-phosphatase activity
Species: Mus musculus
Database: Gene Ontology annotations
Description: Catalysis of the reaction: H2O + sn-glycerol 3-phosphate = glycerol + phosphate.
Identifier: GO:0043136
Parent terms: is a phosphatase activity
Aspect: molecular function
Evidence codes: IBA biological aspect of ancestor; IDA direct assay; IEA electronic annotation; ISO sequence orthology

Genes annotated directly (1):
- Pgp (phosphoglycolate phosphatase): enables, IDA PMID:26755581; IBA; ISO; IEA
